isolated autosomal dominant hypomagnesemia, Glaudemans type
Homo sapiens, GenCC gene-disease validity submissions

Identifier: MONDO:0016048

Genes (1):
- KCNA1 (potassium voltage-gated channel subfamily A member 1): supportive (autosomal dominant, Orphanet) PMID:19307729
